# Diastasis recti

Organism: Homo sapiens
Source: DisGeNET, all sources
Class: Disease or Syndrome

Score 0.1 to 0.3 (22):
H19-ICR, CDKN1C, EZH2, GPC4, MTOR, GPC3, H3-3A, IGF2, KCNQ1, MASP1, COLEC10, KCNQ1OT1, SPECC1L, SHPK, PPP2R3C, ELMO2, PORCN, COLEC11, GNPTAB, CHST14, B3GLCT, H19

UMLS: C0221766
